Curated Gene Ontology annotations of one organism
Evidence codes: ISS sequence or structural similarity

host cell plasma membrane (cellular component, GO:0020002)
- hol (Putative antiholin): located in, ISS

Organism: Listeria phage A118
